GO term: synaptonemal complex organization
Species: Macaca mulatta
Database: Gene Ontology annotations
Description: A process that is carried out at the cellular level which results in the assembly, arrangement of constituent parts, or disassembly of a synaptonemal complex. A synaptonemal complex is a proteinaceous scaffold formed between homologous chromosomes during meiosis.
Identifier: GO:0070193
Synonyms: synaptonemal complex organisation
Parent terms: is a chromosome organization
Child terms with annotated genes: synaptonemal complex assembly (17)
Aspect: biological process
Evidence codes: IEA electronic annotation

Genes annotated directly: involved in, IEA (4):
FBXO47, LOC703593, SYCE1, SYCE1L

Further genes annotated to more specific terms (14):
- BAG6 (BAG cochaperone 6)
- C1H1orf146 (chromosome 1 C1orf146 homolog)
- C7H14orf39 (chromosome 7 C14orf39 homolog)
- FARSA (phenylalanyl-tRNA synthetase subunit alpha)
- HORMAD1 (HORMA domain containing 1)
- HORMAD2 (HORMA domain containing 2)
- MEIOC (meiosis specific with coiled-coil domain)
- SHOC1 (shortage in chiasmata 1)
- SYCE3 (synaptonemal complex central element protein 3)
- SYCP1 (synaptonemal complex protein 1)
- TEX11 (testis expressed 11)
- TEX12 (testis expressed 12)
- TEX15 (testis expressed 15, meiosis and synapsis associated)
- TRIP13 (thyroid hormone receptor interactor 13)
